Organism: Homo sapiens
Source: Harmonizome dataset GO Biological Process Annotations 2023
Set type: biological process
Association: gene-biological process associations from curated gene annotations
Measurement: association by literature curation

Genes (7):
RHOA, SNX33, AURKB, SPIRE2, SPIRE1, SNX9, SNX18

Set: cleavage furrow formation
Generation of the cleavage furrow, a shallow groove in the cell surface near the old metaphase plate that marks the site of cytokinesis. This process includes the recruitment and localized activation of signals such as RhoA at the site of the future furrow to ensure that furrowing initiates at the correct site in the cell. (Gene Ontology, GO_0036089)
Link: http://amigo.geneontology.org/amigo/term/GO_0036089
